Disease: osteogenesis imperfecta type 1
Species: Rattus norvegicus
Database: Rat Genome Database disease ontology annotations
Description: An osteogenesis imperfecta that is characterized by bone fragility and blue sclerae and has material basis in dominantly inherited mutations in the COL1A1 gene on chromosome 17q21.33 or the COL1A2 gene on chromosome 7q21.3.
Identifier: DOID:0110334
Synonyms: OI1; OI type I; osteogenesis imperfecta, COL1A2-related; osteogenesis imperfecta tarda; osteogenesis imperfecta, type 1A; osteogenesis imperfecta type 1, mild
Parent terms: is a autosomal dominant disease; is a osteogenesis imperfecta; is a dentinogenesis imperfecta
Evidence codes: ISO sequence orthology; ISS sequence or structural similarity

Genes annotated directly (4):
- Pten (phosphatase and tensin homolog): ISO from ClinVar PMID:10866302
- Col1a1 (collagen type I alpha 1 chain): ISO from OMIM; ISO from ClinVar PMID:10408781; ISO from ClinVar PMID:10417276; 8 more
- Ryr1 (ryanodine receptor 1): ISO from ClinVar PMID:16199547
- Col1a2 (collagen type I alpha 2 chain): ISO from ClinVar PMID:10027910
